lupus erythematosus
Rattus norvegicus, Rat Genome Database disease ontology annotations

An autoimmune disease that is characterized by a constellation of findings that include elevated antibodies to nuclear antigens, antiphospholipids, low complement levels, ulcers, non-scarring alopecia, renal or neurologic damage, and low white blood cell and platelet counts, has symptom rashes, fatigue, arthritis, hair loss, seizures, and symptoms related to affected organs.

Identifier: DOID:8857
Synonyms: lupus
Parent terms: is a autoimmune disease of musculoskeletal system
Child terms with annotated genes: cutaneous lupus erythematosus (13); systemic lupus erythematosus (212)
Evidence codes: ISO sequence orthology

Genes annotated directly (1):
- Cd1d1 (CD1d1 molecule): ameliorates, ISO PMID:14561706

Further genes annotated to more specific terms (217):
Ace, Acp5, Adamts13, Adipoq, Ager, Agtr2, Anxa1, Anxa3, Apoa1, Apoc3, Aspm, Atrip, Bank1, Blk, Bltp3a, C1qa, C1qb, C1qc, C2, C3, C3ar1, C4a, C4b, C5ar1, Ca1,
Ca2, Card11, Cast, Cat, Ccl2, Ccl3, Ccl4, Ccr1, Ccr3, Ccr5, Cd226, Cd4, Cd40, Cd40lg, Cd46, Cd80, Cdkn1a, Cfb, Cfh, Chaf1a, Chek2, Ciita, Clec16a, Clu, Col1a1,
Cr2, Crp, Csf1, Csk, Ctla4, Cx3cr1, Cxcr2, Cybb, Cyp1a1, Ddx3x, Def6, Dnase1, Dnase1l3, Dnase2, Dnmt1, Egf, Eln, Eng, Ep300, Epor, Esr2, Ets1, F2, Fas, Fcgr2a,
Fcgr2b, Fcgr3a, Gadd45a, Gstm1, Hspa1a, Hspa1b, Hspa1l, Hspd1, Ifih1, Ifng, Ikzf1, Ikzf3, Il10, Il12b, Il13, Il17a, Il18, Il1b, Il1rn, Il2, Il21, Il21r, Il23r, Il4, Il5,
Il6, Ina, Inpp5d, Irak4, Irf5, Irf8, Itgam, Jak1, Jak2, Jazf1, Junb, Klkb1, Lbr, Ldlr, Lyn, Man2a1, Mbl2, Mefv, Mims2, Mir125a, Mir146a, Mir196a2, Mir23b, Mki67, Mmd,
Mmp1, Mmp2, Mmp9, Mpo, mt-Atp6, Mta2, Mtor, Muc20, Nat2, Ncf1, Nod2, Nos2, Nr3c1, Ogg1, Otub1, P2ry12, Parp1, Pcnx3, Pdcd1, Pgf, Phrf1, Pik3cg, Pld4, Polb, Pparg,
Ppp2r2b, Prdm1, Prf1, Prl, Ptgs2, Ptpn22, Ptprc, Pxk, Rasgrp1, Rasgrp3, Rassf5, Rc3h1, Retn, Ro60, Rpl12, Rpl14, RT1-Ba, RT1-Bb, RT1-Db1, Rxra, Samhd1, Sell, Selp, Serping1, Sftpd,
Sh2b3, Siglecf, Slc11a1, Slc15a4, Snrnp70, Snrpc, Snrpd1, Snrpd2, Snrpd3, Snrpe, Socs1, Sod2, Stat1, Stat4, Stat6, Sting1, Syngr1, Tab2, Tab3, Tap2, Tcf7, Tert, Tfpi, Thbd, Tlr4,
Tlr5, Tlr7, Tlr9, Tnf, Tnfaip3, Tnfrsf11b, Tnfrsf13b, Tnfrsf1a, Tnfrsf1b, Tnfsf4, Tnip1, Traf3ip2, Trex1, Unc93b1, Vcam1, Vim, Ywhab
